Phenotype: abnormal neural tube ventricular layer morphology
Species: Mus musculus
Database: Mouse Genome Informatics, Mammalian Phenotype annotations of single-gene genotypes
Description: any structural anomaly of the layer of undifferentiated, proliferating cells that line the neural tube lumen
Identifier: MP:0009689
Synonyms: abnormal neural tube ependymal zone morphology
Parent terms: is a abnormal neural tube morphology

Genes whose perturbation gives this phenotype (4):
- Cux2 (cut-like homeobox 2): Cux2<Gt(OST440231)Lex>/Cux2<Gt(OST440231)Lex> PMID:19542352
- Tmem67 (transmembrane protein 67): Tmem67<tm1Dgen>/Tmem67<tm1Dgen> PMID:23283079
- Rab23 (RAB23, member RAS oncogene family): Rab23<opb>/Rab23<opb> PMID:7720556
- Myo9a (myosin IXa): Myo9a<tm1.2Bah>/Myo9a<tm1.2Bah> PMID:19828736
